Organism: Homo sapiens
Source: Harmonizome dataset HMDB Metabolites of Enzymes
Set type: metabolite
Association: protein-metabolite associations by manual literature curation
Measurement: association by literature curation

Genes (34):
APOA1, APOA4, APOA5, APOB, APOC3, APOE, CD36, CEL, CES1, CETP, CPT1A, CPT1B, CPT2, DGAT1, DGAT2, LIPA, LIPC, LIPE, LIPF, LIPG, LPL, MGLL, MOGAT1, MOGAT2, MOGAT3,
MTTP, P4HB, PLB1, PNLIP, PNLIPRP1, PNLIPRP2, PNPLA3, PNPLA4, SLC27A1

Gene list: TG(16:1(9Z)/20:4(8Z,11Z,14Z,17Z)/22:4(7Z,10Z,13Z,16Z))
Link: http://www.hmdb.ca/metabolites/HMDB48976
